mitotic recombination
Homo sapiens, Harmonizome dataset GO Biological Process Annotations 2023

The exchange, reciprocal or nonreciprocal, of genetic material between one DNA molecule and a homologous region of DNA that occurs during mitotic cell cycles. (Gene Ontology, GO_0006312)

Link: http://amigo.geneontology.org/amigo/term/GO_0006312
Set type: biological process
Association: gene-biological process associations from curated gene annotations
Measurement: association by literature curation

Genes (15):
SMC6, RAD52, RAD51, PTEN, NSMCE2, XRCC3, SMC5, MSH2, RAD51D, GEN1, MSH3, DMC1, ERCC1, RAD54B, RAD50
